Organism: Homo sapiens
Source: ChEA3, GTEx co-expression library
Content: the 300 genes whose expression follows the factor's most closely across GTEx samples

Co-expressed genes (300):
TBX19, NRG3-AS1, RAB3B, NELFCD, POMC, RASD1, C17orf107, HFM1, AVPR1B, OR10G3, NKX1-1, INSM1, C2CD4A, LMX1A, NPHP4, ZBTB49, CHST8, LINC00664, NPTX2, PHF21B, CITED1, CRHR1, SLC4A8, ODC1, ASIC4,
ZFR2, CRYBA2, CHRNE, NNAT, REC8, ADGRD2, TMEM61, STK33, CFC1, NLRP1, LINC01776, FFAR4, LINC01977, ZNF10, BAIAP3, NSG1, PCSK1N, COL22A1, CCDC181, NAALAD2, ARFGAP1, CPNE7, ZNF571, AP3D1, PRL,
JAG2, RIMBP2, LHX3, ZSCAN1, SIX6, SEC14L6, SCG2, TSPYL2, TMEM63C, SUPT5H, YIPF2, IGSF1, PACRG, FAM163A, PNPLA5, FAM227A, OTX2-AS1, TP53BP1, ATG13, GNB3, SCG5, ZP1, CCDC74A, KCNH6, CPEB1,
GAL, CFAP95, ASCL1, DZIP3, PLD3, MIR7-3HG, TRRAP, ELOVL3, KRT79, LIN28B, POU1F1, GHSR, PILRB, AWAT2, ZBTB9, C14orf39, PPP1R37, MSI1, DGAT2L6, EMC10, C21orf58, AADACL3, CCDC74B, SYMPK, ANKRD53,
RHBDD2, SNTG2, CCDC24, FBXO31, FZR1, ARHGAP36, CFAP91, DPH1, VWA5B1, EXTL3-AS1, LRRC56, NEUROD4, TSNAXIP1, UGT2A2, DNAI1, LINC01201, MBTPS1, CBARP, ZNF331, HCFC1, B9D1, MDH1B, AHI1, SAMSN1-AS1, IFT172,
GPR50-AS1, TSHB, EP400P1, FOXK2, DNAH14, GSTO2, CDKN2A, FBRS, TRPC7, BICDL1, FAM230I, LINC01586, LINC01939, KSR2, MBD1, ZNF667, BSCL2, FAM53A, BRF1, CLBA1, MILIP, KDM1A, MIR1179, CDRT4, TBC1D32,
FAM222A, HTATSF1, TDRD5, MED15P9, QSOX2, RANGAP1, PROP1, PDXK, CFAP251, VWA7, MYO15A, PAXBP1-AS1, HDAC6, SF3B2, LMLN, BRD8, SLC17A6, RANBP2, SPPL2B, ABHD16A, ATXN2L, CHD5, CFAP36, RGPD1, CSTF3,
CFAP119, DPCD, PHF1, OSCP1, FBXO15, UVSSA, CLEC16A, CCDC188, TSC2, ZSWIM8, SOX14, PTPRN, TTC12, COG7, SPINT2, RP1L1, STX18, ATP8A2, MEAF6, IFT27, PICK1, KCNH5, UNC79, MAMLD1, PGAP1,
DHX30, TRHR, NPBWR2, BPIFB3, SRRT, LINC01524, GOLGA2, IQCH, CHGB, DNALI1, PIGG, FBXO16, TRPC3, PRRC2A, FBF1, TMEM179, IFT88, GPX6, LINC01019, GGA1, ARF1, CENPS, DDX25, ALOX12P2, NELFE,
GNAS, OTOG, LINC00665, RAD17, IFT122, TESMIN, RADX, ZFHX2, PRR23A, SLC39A3, CTCFL, STPG1, NAT16, ABCB9, SLC7A4, LINC02029, MEIOB, WDR90, CFAP99, AK9, SPAG6, TTC21A, LRRC37A3, GCK, LINC00632,
SWI5, STK36, NUP188, POMT2, GJB7, PRPF8, ESPN, IQCC, ARHGEF11, STAG3, IQCE, MORC1, SMC1B, TTC3, MARCHF11, C10orf67, MC1R, COL9A2, SLC25A35, MOK, DOT1L, MORN2, HSPA4L, PCAT6, SMPD4,
EXOC3, ZNF711, TRIM66, DRD2, MFSD6L, ZNF165, UBE2Q1, FADS2, EIF4G3, DMRTC2, PASD1, RPRM, SURF2, MAGEC2, SERTM1, CUTA, CETN3, ODAD3, CFAP47, TOPAZ1, TSPYL6, MEIOSIN, CCNB3, CSNK1G2, UGT2A1

Transcription factor: DMBX1 (diencephalon/mesencephalon homeobox 1)
